starvation resistance: decreased (glucose)
Saccharomyces cerevisiae S288C, Saccharomyces Genome Database phenotype annotations

Parent terms: is a starvation resistance: decreased

Genes whose perturbation gives this phenotype (1):
- YCR087C-A (uncharacterized protein): reduction of function, systematic mutation set PMID:34663920
